Biliary calculi
Homo sapiens, DisGeNET, curated associations

UMLS: C0242216
Class: Body Substance

Associated genes (4):
- ABCG8 (ATP binding cassette subfamily G member 8): score 0.42; CTD; 1 papers
- CCK (cholecystokinin): score 0.31; CTD; 1 papers
- GNAS (GNAS complex locus): score 0.30; CTD; 1 papers
- HMGCR (3-hydroxy-3-methylglutaryl-CoA reductase): score 0.30; CTD; 1 papers
